GNG5
Homo sapiens, Harmonizome dataset Pathway Commons Protein-Protein Interactions

guanine nucleotide binding protein (G protein), gamma 5. G proteins are trimeric (alpha-beta-gamma) membrane-associated proteins that regulate flow of information from cell surface receptors to a variety of internal metabolic effectors. Interaction of a G protein with its activated receptor promotes exchange of GTP for GDP that is bound to the alpha subunit. The alpha-GTP complex dissociates from the beta-gamma heterodimer so that the subunits, in turn, may interact with and regulate effector molecules (Gilman, 1987 [PubMed 3113327]; summary by Ahmad et al., 1995) [PubMed 7606925].[supplied by OMIM, Nov 2010] (NCBI Entrez Gene Database, 2787)

Link: http://www.ncbi.nlm.nih.gov/gene/2787
Set type: interacting protein
Association: protein-protein associations from low-throughput or high-throughput protein-protein interaction data
Measurement: association by data aggregation

Genes (191):
ABI1, ABI2, ADCY2, ADCY5, ADCY6, ADRA2A, ADRA2C, AKT1, AKT2, AKT3, BAIAP2, BCR, BRK1, BTK, CACNA1A, CACNA1B, CACNA1C, CACNA1D, CACNA1E, CACNA1G, CACNA2D2, CACNB2, CACNB3, CD247, CD28,
CD3G, CD80, CD86, CEP43, CNTRL, CPSF6, CUX1, CYFIP2, FCGR1A, FCGR2A, FCGR3A, FGF1, FGF10, FGF16, FGF17, FGF18, FGF19, FGF2, FGF20, FGF22, FGF23, FGF3, FGF4, FGF5, FGF6,
FGF7, FGF8, FGF9, FGFR1, FGFR1OP2, FGFR2, FGFR3, FGFR4, FYN, FZD1, FZD10, FZD2, FZD3, FZD4, FZD5, FZD6, FZD7, FZD8, FZD9, GAB1, GAB2, GARNL3, GCG, GCGR, GNB1,
GNB2, GNB3, GNB4, GNB5, GNG10, GNG11, GNG12, GNG13, GNG2, GNG3, GNG4, GNG7, GNG8, GNGT1, GNGT2, GPSM1, GPSM2, GRAP2, GRB2, GRK1, GRK2, GRK3, GRK4, GRK5, GRK6,
GRK7, HNF4A, IGHG1, IGHG2, IGHG3, IGHG4, IGKC, IGKV1-5, IGKV4-1, IGLC1, IGLC2, IGLC3, IGLC6, ITK, ITPR1, ITPR2, ITPR3, KCNJ3, KCNJ5, KCNJ6, KCNJ9, KL, KLB, LAT, LAT2,
LCK, LCP2, LRP5, LRP6, LRRFIP1, MYO18A, NCKAP1, NME2, NRF1, OPN1LW, OPN1MW, OPN1SW, OPN3, OPN5, PDC, PDPK1, PIK3CA, PIK3CB, PIK3CD, PIK3CG, PLCB1, PLCB2, PLCB3, PLCB4, PLCG1,
PLCG2, PTK2B, RAC1, RAP1GAP, RGR, RHO, RHOA, RRH, SHC1, SOS1, SYK, TEC, TRIM24, TXK, UBC, VAV1, VAV2, VAV3, WASF1, WASF2, WASF3, WNT1, WNT10A, WNT10B, WNT11,
WNT16, WNT2, WNT2B, WNT3, WNT3A, WNT4, WNT5A, WNT5B, WNT6, WNT7A, WNT7B, WNT8A, WNT8B, WNT9A, WNT9B, ZMYM2
